MHC class Ib protein complex binding
Homo sapiens, miEAA, miRPathDB GO Molecular function mature

microRNAs (1):
- hsa-miR-1252-3p
